GAD Gene-Disease Associations
Organism: Homo sapiens
Source: Harmonizome
Gene-disease associations curated from genetic association studies

multiple organ failure; short bowel syndrome: NOD2
  disease cluster belonging to disease group unknown (Genetic Association Database)
leukemia, lymphocytic, chronic; leukemia, lymphocytic, chronic, b-cell; multiple myeloma: TNF
  disease cluster belonging to disease group cancer (Genetic Association Database)
hypertension; overweight; weight gain; weight loss: ADRB2
  disease cluster belonging to disease group unknown (Genetic Association Database)
adenocarcinoma; pancreatic neoplasm; pancreatic neoplasms; pancreatitis: CFTR, PRSS1
  disease cluster belonging to disease group cancer (Genetic Association Database)
lymphoma, large b-cell, diffuse; neoplasm recurrence, local: MS4A1
  disease cluster belonging to disease group cancer (Genetic Association Database)
inflammatory bowel disease; colorectal cancer; ace activity; coronary atherosclerosis: ACE, APOA1, F13B, PLAT
  disease cluster belonging to disease group cancer (Genetic Association Database)
breast neoplasms; neoplasms: ATM, FAS
  disease cluster belonging to disease group cancer (Genetic Association Database)
attention deficit hyperactivity disorder-like phenotype: DOCK3
  disease cluster belonging to disease group psych (Genetic Association Database)
acute and chronic kidney transplant outcome: IFNG, IL10
  disease cluster belonging to disease group renal (Genetic Association Database)
increased incidence of invasive breast cancer: TGFB1
  disease cluster belonging to disease group cancer (Genetic Association Database)
liver cirrhosis; thrombophilia; venous thrombosis: F2, F5, MTHFR
  disease cluster belonging to disease group unknown (Genetic Association Database)
epilepsy; neurotoxicity syndromes: CYP2C19, CYP2C9
  disease cluster belonging to disease group neurological (Genetic Association Database)
prostate adenocarcinoma: HSF1
  A prostate carcinoma that derives_from epithelial cells of glandular origin. (Human Disease Ontology, DOID_2526)
insulin; lipoproteins; c-peptide; proinsulin: APOC3, APOE
  disease cluster belonging to disease group metabolic (Genetic Association Database)
hepatic iron and fibrosis: HFE
  disease cluster belonging to disease group other (Genetic Association Database)
alcohol-induced disorders; esophageal neoplasms; laryngeal neoplasms; oropharyngeal neoplasms: ADH1B, ADH7
  disease cluster belonging to disease group chemdependency (Genetic Association Database)
colitis, ulcerative; hepatitis, autoimmune; thyroiditis, autoimmune: CTLA4, HLA-A, HLA-DRB1, HLA-DRB4, TNF
  disease cluster belonging to disease group immune (Genetic Association Database)
genetic predisposition to disease; mouth neoplasms; neoplasms, squamous cell: CYP1A1, GSTP1
  disease cluster belonging to disease group cancer (Genetic Association Database)
neoplasms, radiation-induced; thyroid neoplasms: BRAF
  disease cluster belonging to disease group cancer (Genetic Association Database)
muscle testing; sarcopenia: MSTN
  disease cluster belonging to disease group normalvariation (Genetic Association Database)
glomerulonephritis, iga; hypertension; iga glomerulonephritides: PPARG
  disease cluster belonging to disease group renal (Genetic Association Database)
cardiomyopathy, hypertrophic; cardiomyopathy, restrictive: MYH7, TNNI3
  disease cluster belonging to disease group cardiovascular (Genetic Association Database)
epstein-barr virus infections; helicobacter infections; stomach neoplasms: TP53
  disease cluster belonging to disease group cancer (Genetic Association Database)
leisure physical activity: VDR
  disease cluster belonging to disease group metabolic (Genetic Association Database)
beta thalassemia; beta-thalassemia; heterozygous haemoglobin s; sickle cell trait: HBB
  disease cluster belonging to disease group hematological (Genetic Association Database)
cerebral infarction; myocardial infarction: KCNN4
  disease cluster belonging to disease group cardiovascular (Genetic Association Database)
alzheimer disease; cerebrovascular disorders;: APOE
  disease cluster belonging to disease group neurological (Genetic Association Database)
dengue; dengue fever; dengue hemorrhagic fever: HLA-A, HLA-B
  disease cluster belonging to disease group infection (Genetic Association Database)
diabetes mellitus type ii; diabetes mellitus, type 2; diabetic nephropathies; diabetic nephropathy; inflammation: IL1B, IL1RN, IL6, TNF
  disease cluster belonging to disease group metabolic (Genetic Association Database)
lipids; hyperinsulinemia; obesity, visceral: MTTP
  disease cluster belonging to disease group metabolic (Genetic Association Database)
